ZSCAN10 (zinc finger and SCAN domain containing 10)
Homo sapiens, ChEA3 tissue library, brain

Content: genes co-expressed with the factor in samples of this tissue

Co-expressed genes (300):
CRIPTO POU5F1 DNMT3B CYP2S1 NKX1-2 L1TD1 VRTN PIM2 FGF4 ORM2 ZFP42 ECEL1P1 EPHA1 TNFRSF8 RP5-1155K23.4 FOXA3 PODXL DPPA5 H4C6 LL22NC03-22A12.9 TRAV13-1 OR10J1 KRT74 TRMT112P3 MTHFD2P5
MMP26 OR7E105P LEFTY1 CYCSP35 RTP2 CSH1 RPS17P13 LIN28A CCR8 APELA UCMA C13orf42 TENT5B MTCYBP7 TRIM71 PRDM14 LINC02694 LEFTY2 USP44 GEMIN2P2 P2RX1 HINT1P1 ALPG RNASE11 CDX4
SEPHS1 CCL1 RAB19 JARID2 H2BC10 H4C13 ESRP1 KLRG2 AC104131.1 SCGB3A2 H3C13 AURKA DUX4L18 H2BC14 OR8B7P THBS4 CNMD CTD-2643K12.1 SUPT20HL2 SPMIP9 MYCLP1 GEMIN2 RP11-351I24.3 AP1M2 TEX13B
SLC16A1 GUCY2EP TMEM64 LRRK1 IFIT1B RP11-277E18.2 H3C6 ZNF807P H2BC12 H3C11 WDR62 GSTP1 GRPR LARGE2 PKDCC SIM1 NANOG H2BC9 H3C1 PKDREJ IDO1 KLHDC7A MORF4L1P1 NLRP7 H4C14
H2BC8 OR7E21P TNNT1 RP11-313I2.5 H2AC7 OR5H8 FEZF1 SLC38A5 H4C2 MAGEB17 USP9X CXorf65 PSMD12P1 KDF1 ERBB2 KLK12 NODAL SEMA6A ERVV-2 CHRNA1 PSTPIP1 H2BC13 HMCN2 GRB7 PRDX1
H2BC17 DLL3 MYH4 FAM90A28P HHLA1 RPS4XP17 NMRK2 MFSD6L SERPINB9 PRKCI CLDN6 RP11-777B9.5 OR2M3 FCRLA H3C10 G3BP1 RBMX2P3 PCSK9 RP11-364P2.2 H2AC1 ETV4 FRAT2 NEUROD4 FGFR4 NKX2-2
CECR2 CTR9 RAB34 GTF2H2 ZNF736P9Y SEMG1 RP5-831C21.1 HSPA8 ARID3B F11R BEND4 SMPDL3B VASH2 RPS3AP50 AGAP13P NLRP2 MYLKP1 H2BC6 GJA1 H4C16 SLITRK6 ARHGEF34P GCNT2 GAL AASS
POGLUT1 PTPN6 ACLY MUC3A H4C8 CD24 DPPA4 RP11-255A11.4 H3C7 FOXB2 CASP3 CCDC190 RP11-388M20.7 H3C8 H3C15 H3C14 CDH1 ARL5B PFAS HMGA1 H2BC11 KRTAP13-1 PRKDC BUB1 XRCC5
PRAMEF12 RP11-807E13.2 UGT3A2 RP11-547M24.1 SET LYPLA1 SLC6A20 PHC1 LIN28B IGF2BP3 LSR TSN CARD11 SH2D6 WTAPP1 H2BC18 C7orf25 SINHCAF SPINT1 IRF4 LMO1 TMEM196 PSORS1C2 TULP1 ZNF217
H2BC5 OR7E16P VWDE FHDC1 ZNF816 ABHD12B MCFD2P1 AC007326.1 GLB1L3 UPK3B CCNA2 SLX9P3 EIF2S3 CSH2 RP11-551L14.4 H4C11 RP11-175P19.2 ANXA13 TEAD2 FZD7 RP11-528A10.2 ASS1 SLC71A2 CYP2A13 SLC25A13
TNFRSF9 AC016577.1 RP11-69L16.5 ZNF518B DHX15 NUP205 CSE1L H3C2 SALL4 ELAPOR2 CCNG1 TGFBR1 CTC-463N11.1 STX3 TRPC1 AC073869.2 RAB17 ALDH1B1 H2BC7 F2RL1 DMBX1 AC133644.3 IRX6 ZNF486 CLIC5
CCL26 SFRP1 FAM20A PRICKLE3 STARD4 TRIB1 TMEM106A TRIM28 CYP51A1 SLC7A3 CFAP298 FGD5 NUP43 SELENOV RP11-432M8.11 H4C4 H2BC1 SYPL2 TMEM97 M1AP RP11-510M2.4 COX6B2 H2AC14 DSN1 CCT3
